# Megacystis

Organism: Homo sapiens
Source: Harmonizome dataset DisGeNET Gene-Phenotype Associations
Set type: phenotype
Association: gene-phenotype associations curated from genetic association studies
Measurement: genetic association by data aggregation from genome-wide association and other genetic association studies

Dilatation of the bladder postnatally. (Human Phenotype Ontology, HP_0000021)

Genes (8):
ACTG2, AQP2, AVPR2, LMOD1, MYH11, MYLK, NKX2-1, TP63

Link: https://www.disgenet.org/browser/0/1/0/C1855311
